Organism: Homo sapiens
Source: miEAA, miRWalk GO mature

microRNAs (137):
- hsa-let-7a-5p
- hsa-let-7b-5p
- hsa-let-7c-5p
- hsa-let-7d-5p
- hsa-let-7f-5p
- hsa-let-7g-5p
- hsa-miR-1-3p
- hsa-miR-100-5p
- hsa-miR-101-3p
- hsa-miR-103a-3p
- hsa-mir-106a
- hsa-mir-106b
- hsa-miR-106b-3p
- hsa-miR-106b-5p
- hsa-miR-107
- hsa-miR-10b-5p
- hsa-miR-1180-3p
- hsa-miR-122-5p
- hsa-miR-1226-3p
- hsa-miR-1229-3p
- hsa-miR-124-3p
- hsa-miR-125b-5p
- hsa-miR-128-3p
- hsa-miR-129-2-3p
- hsa-miR-129-5p
- hsa-miR-1296-5p
- hsa-miR-130b-3p
- hsa-miR-132-3p
- hsa-miR-138-5p
- hsa-miR-141-3p
- hsa-miR-142-3p
- hsa-miR-144-3p
- hsa-miR-148b-3p
- hsa-miR-149-5p
- hsa-miR-151a-5p
- hsa-miR-155-5p
- hsa-miR-15a-5p
- hsa-miR-15b-5p
- hsa-miR-16-5p
- hsa-miR-17-3p
- hsa-miR-17-5p
- hsa-miR-181b-5p
- hsa-miR-182-5p
- hsa-miR-183-5p
- hsa-miR-186-5p
- hsa-miR-18a-3p
- hsa-miR-18a-5p
- hsa-miR-18b-5p
- hsa-miR-191-5p
- hsa-miR-192-5p
- hsa-miR-193b-3p
- hsa-miR-196a-5p
- hsa-miR-197-3p
- hsa-miR-19a-3p
- hsa-miR-19b-3p
- hsa-miR-200a-3p
- hsa-miR-200b-3p
- hsa-miR-200c-3p
- hsa-miR-203a-3p
- hsa-miR-204-5p
- hsa-miR-20a-5p
- hsa-miR-21-5p
- hsa-miR-214-3p
- hsa-miR-215-5p
- hsa-miR-216a-5p
- hsa-miR-217-5p
- hsa-miR-218-5p
- hsa-miR-22-3p
- hsa-miR-221-3p
- hsa-miR-222-3p
- hsa-miR-223-3p
- hsa-miR-23a-3p
- hsa-miR-23b-3p
- hsa-miR-24-3p
- hsa-miR-25-3p
- hsa-miR-26a-5p
- hsa-miR-26b-5p
- hsa-miR-27a-3p
- hsa-miR-296-3p
- hsa-miR-29a-3p
- hsa-miR-29b-2-5p
- hsa-miR-29b-3p
- hsa-miR-29c-3p
- hsa-miR-30a-5p
- hsa-miR-30b-5p
- hsa-miR-30c-5p
- hsa-mir-31
- hsa-miR-31-5p
- hsa-miR-32-5p
- hsa-miR-320a-3p
- hsa-miR-324-3p
- hsa-miR-324-5p
- hsa-miR-326
- hsa-miR-328-3p
- hsa-miR-331-3p
- hsa-miR-335-5p
- hsa-miR-338-3p
- hsa-miR-33a-5p
- hsa-miR-340-5p
- hsa-miR-342-3p
- hsa-miR-342-5p
- hsa-miR-34a-5p
- hsa-miR-34b-5p
- hsa-miR-375-3p
- hsa-miR-378a-3p
- hsa-miR-378a-5p
- hsa-miR-421
- hsa-miR-423-3p
- hsa-miR-423-5p
- hsa-miR-425-3p
- hsa-miR-425-5p
- hsa-miR-455-3p
- hsa-miR-484
- hsa-miR-494-3p
- hsa-miR-501-5p
- hsa-miR-519a-3p
- hsa-miR-519c-3p
- hsa-miR-519d-3p
- hsa-miR-550a-3p
- hsa-miR-590-3p
- hsa-miR-615-3p
- hsa-miR-644a
- hsa-miR-7-5p
- hsa-miR-744-5p
- hsa-miR-760
- hsa-miR-766-3p
- hsa-miR-769-3p
- hsa-miR-877-3p
- hsa-miR-877-5p
- hsa-miR-9-5p
- hsa-miR-92a-1-5p
- hsa-miR-92a-3p
- hsa-miR-92b-3p
- hsa-miR-93-5p
- hsa-miR-96-5p
- hsa-miR-98-5p
- hsa-miR-99a-5p

microRNA set: GO0050821 protein stabilization
